Transcription factor: SP2 (Sp2 transcription factor)
Species: Homo sapiens
Database: ChEA3, Enrichr query co-occurrence library
Content: the 300 genes that most often appear with the factor in gene lists submitted for enrichment analysis

Co-occurring genes (297):
NCOA3, EGR1, BHLHE40, PXDN, JUN, NCOR2, HHAT, JUNB, HOOK2, SP1, ARID1A, SRCAP, MYC, RARA, NFIC, ZBTB7A, FOS, TRAF3, POLR2A, ZFP36L1, FOSL2, JUND, MEF2D, MRTFA, CIC,
AURKB, KLF6, DUSP12, KLF4, DNPEP, RREB1, MYH9, ZMIZ1, CELSR1, MNT, LRIG1, FOXO3, CDKN1A, SP3, KLF13, MELTF, SMAD3, ARID5B, RUNX1, PDPK1, RERE, IRF1, GATD3, TCF7L2, KDM6B,
CTDSP2, ATF3, HOOK1, ZFHX3, EP300, BTG2, TNRC18, STAT3, ZFP36L2, KHSRP, DUSP6, CITED2, WASF2, BCL9L, EFNA2, CREBBP, KMT2B, PKN1, HMGA1, BCL6, PGAP3, TCF7L1, PLEC, MLF2, ETS1,
TRIM8, CEBPB, KLF10, RXRA, NR4A1, BCL3, EIF1, KLF3, MAX, ATXN2L, RFX1, PRKCSH, RELA, GSE1, RHOB, NR1D1, BAZ2A, IRS2, BRD2, SOCS3, ZFP36, JARID2, SREBF1, VEGFA, GADD45B,
SGK1, ACTN1, PTP4A3, SPEN, JUP, NFE2L1, SREBF2, NOTCH1, ID2, ACTB, TGIF1, CHD2, NFIX, AGO2, DDIT4, FEM1C, EPAS1, STAT1, LMNA, FOXP1, ITM2C, FOXO1, FANCA, SMAD7, AHNAK,
TRIB1, LONP1, FLNB, GDF15, GNPDA1, BRD4, NFE2L2, ID3, IRF2BP2, ETV6, FBRS, MAZ, NFATC1, DOT1L, HIVEP1, PTBP1, TXNIP, PRR12, ETF1, BCL2L1, FOXP4, NR3C1, AFF1, KCNH4, PHLDA1,
POLR1G, TCF12, TNS3, RNASE12, ELK4, NR4A2, SRF, KLF2, SMARCA4, DDR2, ZMYND8, NFIA, CCND1, PLPPR3, DPYSL2, ATN1, HIVEP2, PHF12, ACTN4, FASN, ZYX, NR5A1, FOXK1, FOSB, NFAT5,
SMAD2, GATAD2B, SIN3A, TLE3, SLC2A1, DLEC1, MIDN, ZMIZ2, LASP1, PIK3R1, KLF5, EGR2, PABPC1, PIGU, CACNA1A, ETV5, ABL1, CHD6, NAV2, NFKBIA, NFKB2, SLC7A5, ZC3H4, IER2, PITRM1,
KLF9, NCOA2, HNRNPU, CHD7, MXI1, EHD1, LRRFIP1, MLLT6, UBTF, ETS2, PPARD, NFKB1, SLC6A6, GATAD2A, ANKRD11, ZEB2, AHDC1, MED15, SMIM29, NFIB, DDOST, BPTF, PRRC2A, PRNP, TFEB,
C1D, PML, RNF44, KMT2A, NAV1, THBS1, WNK1, BMAL1, IRF2, SMARCC2, BRIP1, SRRM2, PPP1R10, STK40, IGF1R, HCFC1, HIF1A, SLC38A2, FOSL1, SPRED2, POU2F1, ARID3A, EEIG1, DHX8, NEDD4L,
PRDM1, BTG1, TINAGL1, TOB1, HEXIM1, NFIL3, HNRNPUL1, ZBTB7B, CREB1, CNOT3, DDIT3, YY1, NFYA, EP400, GNAI2, IQSEC1, CBX4, ELK3, CUX1, HSPA8, E2F1, IER3, TNS1, FURIN, DNMT1,
MBD6, ZHX2, PTPN1, HECA, ARHGEF2, BCL9, VPS37B, RAVER1, SOX9, ID1, MCL1, VIM, HIPK2, NAPSA, MAFF, PPRC1, RARG, GADD45A, TSC22D1, SH3PXD2A, DUSP5, CSRP1
